# PD241628

Organism: Homo sapiens
Source: Probes & Drugs

Targets (5):
- PRCP (prolylcarboxypeptidase): biochemical pActivity 6.0
- SLC22A1 (solute carrier family 22 member 1): cellular pActivity 4.09
- SLC6A3 (solute carrier family 6 member 3): biochemical pActivity 4.44
- SIGMAR1 (sigma receptor chaperone 1): biochemical pActivity 6.37
- DRD2 (dopamine receptor D2): biochemical pActivity 5.45
